Set: lysosomal membrane (GO:0005765)
Species: Drosophila melanogaster
Database: FlyEnrichr library GO Cellular Component 2018
Set type: genes annotated to a Gene Ontology cellular component

Genes (17):
- Arl8 (ADP ribosylation factor-like 8)
- CG6707 (uncharacterized protein)
- CG7523 (uncharacterized protein)
- comm (commissureless)
- Ctns (Cystinosin)
- ema (endosomal maturation defective)
- Hgsnat (Heparan-alpha-glucosaminide N-acetyltransferase)
- HPS4 (Hermansky-Pudlak Syndrome 4)
- Iml1 (Increased minichromosome loss 1)
- Lrrk (Leucine-rich repeat kinase)
- Pex23 (Peroxin 23)
- Psn (Presenilin)
- Sk2 (Sphingosine kinase 2)
- Spp (Signal peptide peptidase)
- SppL (Signal peptide peptidase-like)
- Trpml (Transient receptor potential cation channel, mucolipin)
- Vps39 (Vacuolar protein sorting 39)
